Organism: Homo sapiens
Source: DisGeNET, all sources
Class: Finding

Score 0.1 to 0.3 (6):
CREBBP, EP300, SALL1, PHGDH, DACT1, HYLS1

Disease: Bifid uterus
UMLS: C1850327
